Compounds and their targets, Probes & Drugs
Organism: Homo sapiens

PD234906: REP (covalent; biochemical pActivity 6.83)
PD235273: REP (covalent; biochemical pActivity 6.84)
PD168786: REP (covalent; biochemical pActivity 6.85)
PD234958: REP (covalent; biochemical pActivity 6.86; cellular pActivity 6.86)
PD234988: REP (covalent; biochemical pActivity 6.87; cellular pActivity 6.87)
PD224348: REP (covalent; biochemical pActivity 6.88; cellular pActivity 6.88)
PD235005: REP (covalent; biochemical pActivity 6.89; cellular pActivity 6.89)
PD224722: REP (covalent; biochemical pActivity 6.9)
PD234970: REP (covalent; biochemical pActivity 6.92; cellular pActivity 6.92)
PD234904: REP (covalent; biochemical pActivity 6.95)
PD234924: REP (covalent; biochemical pActivity 6.97)
PD168730: REP (covalent; biochemical pActivity 6.98)
PD234896: REP (covalent; biochemical pActivity 6.98)
PD234907: REP (covalent; biochemical pActivity 6.98)
PD168720: REP (covalent; biochemical pActivity 6.99)
PD168793: REP (covalent; biochemical pActivity 7.0)
PD234900: REP (covalent; biochemical pActivity 7.0)
PD235145: REP (covalent; biochemical pActivity 7.0)
PD235275: REP (covalent; biochemical pActivity 7.0)
PD234912: REP (covalent; biochemical pActivity 7.01)
PD234910: REP (covalent; biochemical pActivity 7.03)
PD234926: REP (covalent; biochemical pActivity 7.04)
PD234943: REP (covalent; biochemical pActivity 7.04; cellular pActivity 7.04)
PD224718: REP (covalent; biochemical pActivity 7.07); CTSB (biochemical pActivity 5.54); CTSS (biochemical pActivity 6.35)
PD235163: REP (covalent; biochemical pActivity 7.1)
PD234962: REP (covalent; biochemical pActivity 7.11; cellular pActivity 7.11)
PD234894: REP (covalent; biochemical pActivity 7.12; cellular pActivity 7.12)
PD234945: REP (covalent; biochemical pActivity 7.12; cellular pActivity 7.12)
PD224730: REP (covalent; biochemical pActivity 7.14)
PD234930: REP (covalent; biochemical pActivity 7.14)
PD234931: REP (covalent; biochemical pActivity 7.17)
PD224710: REP (covalent; biochemical pActivity 7.19)
PD224720: REP (covalent; biochemical pActivity 7.19)
PD234903: REP (covalent; biochemical pActivity 7.2)
PD168797: REP (covalent; biochemical pActivity 7.22)
PD234898: REP (covalent; biochemical pActivity 7.22)
PD234928: REP (covalent; biochemical pActivity 7.24)
PD235495: REP (covalent; biochemical pActivity 7.26)
PD234914: REP (covalent; biochemical pActivity 7.27)
PD194947: REP (covalent; biochemical pActivity 7.28; cellular pActivity 7.28)
